microRNA set: GO0033119 negative regulation of rna splicing
Species: Mus musculus
Database: miEAA, miRWalk GO mature

microRNAs (6):
- mmu-miR-124-3p
- mmu-miR-133b-3p
- mmu-miR-181a-5p
- mmu-miR-223-3p
- mmu-miR-425-5p
- mmu-miR-9-5p
